Organism: Homo sapiens
Source: Human Phenotype Ontology gene annotations

Genes with this phenotype in their diseases (4):
- CPT2 (carnitine palmitoyltransferase 2): Carnitine palmitoyl transferase II deficiency, myopathic form (ORPHA:228302, very frequent); Carnitine palmitoyl transferase II deficiency, severe infantile form (ORPHA:228305, frequent); Carnitine palmitoyl transferase II deficiency, neonatal form (ORPHA:228308, very frequent)
- GATA1 (GATA binding protein 1): Congenital erythropoietic porphyria (ORPHA:79277, frequent)
- UROD (uroporphyrinogen decarboxylase): Hepatoerythropoietic porphyria (ORPHA:95159, frequent)
- UROS (uroporphyrinogen III synthase): Congenital erythropoietic porphyria (ORPHA:79277, frequent)

Phenotype: Red-brown urine
An abnormal red-brown color of the urine.
Identifier: HP:0040320
Synonyms: red brown urine
Parent terms: is a Abnormal urinary color
